VEGF and VEGFR signaling network
Rattus norvegicus, NCI-Nature Pathway Interaction Database, Enrichment Map gene sets

Note: members projected from human orthologs

Genes (8):
- Flt1 (Fms related receptor tyrosine kinase 1)
- Nrp1 (neuropilin 1)
- Vegfd (vascular endothelial growth factor D)
- Vegfc (vascular endothelial growth factor C)
- Pgf (placental growth factor)
- Vegfa (vascular endothelial growth factor A)
- Nrp2 (neuropilin 2)
- Flt4 (Fms related receptor tyrosine kinase 4)
